# hsa-miR-3649

Organism: Homo sapiens
Source: Harmonizome dataset TargetScan Predicted Nonconserved microRNA Targets
Set type: microRNA
Association: target gene-microRNA associations predicted using nonconserved miRNA seed sequences
Measurement: association by computational motif search

Genes (329):
RLF, OSGIN1, GPR161, MS4A10, NUMB, RBM38, CNTLN, HEXIM2, PRRG1, TFF3, C3orf36, RLN1, RLN2, SYNDIG1L, PDLIM3, EXT2, NENF, FCSK, AKIRIN2, IAPP, MGLL, CDC42EP4, CPD, LALBA, DNAI1,
RP9, DOCK2, ZNF691, KRT74, ZNF592, NGDN, MRPS18A, LZTR1, POLR2L, FLOT1, PHB1, TYMSOS, QPCTL, PRDM13, ZNF641, PLEKHF2, RPS6KA5, HLA-DQB1, RAP2B, EIPR1, ZNF594, TMEM120A, SHPK, SARDH, PDRG1,
QKI, OASL, SACK1C, RASL10A, TOR1AIP2, SLC28A1, STK11IP, OXSR1, UGT3A1, ZMAT2, TRIM25, XPNPEP2, TOR3A, RPRD1A, ERVV-1, RAB11FIP3, ASB16, CFLAR, STRA6, ARHGAP30, CACNA1D, KIF24, DNAAF19, TSPEAR, SLC35D2,
INTS11, TMEM97, P2RY6, ZNF282, TGFBR2, LAGE3, SLC24A1, TMEM8B, KRTAP10-4, ZNF572, SPAG17, ZNF287, PPP1R1A, TAB1, EID2B, GCNT1, TGS1, PREB, ADGRG3, GPX4, CEP350, ZMYM3, STIP1, CPXM2, CDHR1,
ACTR3B, KCNAB2, MAFF, HDAC11, MXRA7, FOXP3, RIPOR2, ZNF555, BMPR2, PAPSS2, ACSF3, NFATC4, OPA3, PIGR, TMEM144, HINT3, GMEB2, B3GNT9, SNTA1, ZNF155, KLF12, HPCAL4, DNMT3A, SLC43A1, E2F2,
TYW5, CYB561A3, TRHDE, SCN4A, GPANK1, ZNF629, TNIP2, ASPHD2, FGF11, AMFR, CGREF1, BARX1, MDH2, ARB2A, HCN4, TLE5, TMEM132A, ENTR1, ACSS1, HRH3, ZNF664, CORO2A, TIPE1, BACE1, KLK4,
CSNK1E, ERBB3, CD74, TSPAN15, TTN, SFT2D3, ZNF764, PPP6R1, EVI5L, AHCY, TMEM67, ARHGEF6, TENM2, ADIG, DHCR7, SYT11, MYO18A, LRRC56, CIAO3, ZNF365, NCOR2, TLR8, HDAC7, CPNE3, SAMD10,
ASAP2, RIOX2, RNF111, TRMT61A, PLEKHG4B, RASL12, GPAT4, TERF2, NRXN3, SCRN1, CLDN6, CATSPER3, AP4E1, CHMP1A, GPC1, SQSTM1, AMBN, TNFRSF10B, CACNG7, ZDHHC8, PPP1R14C, CSRP1, AP4S1, ABTB2, TRAK1,
MIS12, RPUSD1, TRIM31, PTCH2, ARMC7, AP5B1, ANO2, PLPP3, IL23R, TMEM198, AMACR, SPG7, RRH, ZC3H11A, ITK, VTN, UCK1, IL17REL, ZER1, INPP4A, LRRC4B, RASGEF1A, HOXA10, TDP1, CD53,
SCN5A, KLHL42, GIPR, ADORA2A, YEATS2, UBALD2, GPATCH8, SLC35F2, PARP10, CIMAP3, WNT3A, TTC14, CNP, TAPBP, GOLGA6L1, PCDHB16, TFE3, GRIPAP1, SLC1A2, TRAPPC9, MEN1, SENP1, KCNS1, EPHA5, SPARC,
NCOA5, TLN2, IL2RB, IL2RA, NOX4, TMEM169, CACNA1E, COL4A1, ELMO1, S100PBP, FNDC1, GRK6, RAB8A, HTR3E, ADI1, SHKBP1, GPNMB, CMPK2, MSX1, BOD1L1, LBX2, CHFR, PRSS12, DBF4B, PLA2G15,
KLF1, GM2A, PGR, NTRK1, YKT6, SHISA7, DOCK9, USP47, FBLIM1, CDK19, GOLGA6L6, CABCOCO1, ADCY2, EDA2R, LDLRAD3, PHF19, NDE1, NOL4L, MTFR1L, IRF6, KIR2DL5B, KIR2DL5A, PPTC7, LRCH4, ATG9B,
HPCAL1, ELL, FCER2, ANHX, LEPR, SAYSD1, CDC42SE1, FYTTD1, GLMP, KIR2DL2, KIR2DL1, KIR2DL4, GABRB1, RGS18, ARHGEF40, MVB12B, CCDC40, PRPH2, CILK1, DNA2, UBASH3A, CMKLR1, UNG, PPP2R2C, RASGRP3,
P2RY8, TMIE, TMEM86A, LPCAT2

Link: http://www.targetscan.org/cgi-bin/targetscan/vert_70/targetscan.cgi?mirg=hsa-miR-3649
